Organism: Homo sapiens
Source: MSigDB 2026.2.Hs, Human Phenotype Ontology

Members (69):
AASS, ABCB7, AFG3L2, ATM, ATN1, ATXN1, ATXN10, ATXN2, ATXN7, CAPRIN1, CARS1, CAV1, CCDC88C, CLN5, CTSA, DAB1, ELOVL4, FA2H, FMR1, FXN, GCH1, GGT1, GJB1, GRID2, GRM1,
ITPR1, JAM2, KCNJ10, LMNB1, MAU2, MRE11, MSTO1, MYORG, NAA60, NFASC, PDE8B, PDGFB, PDGFRB, PLA2G6, PNPLA6, POLG, POLR3B, POU3F4, PPP2R2B, PRDM13, RFC1, RTN2, SAMD9L, SLC18A2, SLC20A2,
SLC25A15, SLC30A10, SLC5A6, SLC9A1, SLC9A6, SPG21, SPG7, SPTBN2, SQSTM1, TSPOAP1, TTC19, TTPA, TUBA4A, TUBB4A, VLDLR, WDR81, XPR1, XRCC1, XRCC4

Gene list: HP_DYSDIADOCHOKINESIS
Dysdiadochokinesis. A type of ataxia characterized by the impairment of the ability to perform rapidly alternating movements, such as pronating and supinating his or her hand on the dorsum of the other hand as rapidly as possible. [HPO_CONTRIBUTOR:UKB_tklockgether, HPO_CONTRIBUTOR:zaferyueksel, https://orcid.org/0000-0002-0736-9199]
Exact source: HP:0002075
